COP9 signalosome (GO:0008180)
Mus musculus, miEAA, GO Annotations indirect mature

microRNAs (77):
mmu-miR-1195, mmu-miR-1197-3p, mmu-miR-1199-5p, mmu-miR-124-3p, mmu-miR-1264-3p, mmu-miR-129-1-3p, mmu-miR-129-2-3p, mmu-miR-129-5p, mmu-miR-139-5p, mmu-miR-150-5p, mmu-miR-15a-5p, mmu-miR-17-5p, mmu-miR-181a-5p, mmu-miR-181b-5p, mmu-miR-1896, mmu-miR-1905, mmu-miR-1930-5p, mmu-miR-1936, mmu-miR-1971, mmu-miR-1981-5p, mmu-miR-19b-3p, mmu-miR-223-3p, mmu-miR-23b-3p, mmu-miR-26a-5p, mmu-miR-291a-5p,
mmu-miR-291b-5p, mmu-miR-298-5p, mmu-miR-3064-5p, mmu-miR-3082-5p, mmu-miR-3085-3p, mmu-miR-3089-5p, mmu-miR-3093-5p, mmu-miR-3099-3p, mmu-miR-30e-5p, mmu-miR-3105-3p, mmu-miR-324-3p, mmu-miR-329-3p, mmu-miR-344d-3p, mmu-miR-344e-3p, mmu-miR-3473c, mmu-miR-34b-3p, mmu-miR-3572-3p, mmu-miR-362-3p, mmu-miR-363-5p, mmu-miR-3971, mmu-miR-410-3p, mmu-miR-425-5p, mmu-miR-466d-5p, mmu-miR-466f, mmu-miR-466f-3p,
mmu-miR-466i-3p, mmu-miR-466i-5p, mmu-miR-466k, mmu-miR-466l-3p, mmu-miR-466l-5p, mmu-miR-466m-3p, mmu-miR-466o-3p, mmu-miR-467f, mmu-miR-484, mmu-miR-490-3p, mmu-miR-501-5p, mmu-miR-5098, mmu-miR-5127, mmu-miR-5135, mmu-miR-532-3p, mmu-miR-541-5p, mmu-miR-590-3p, mmu-miR-665-3p, mmu-miR-669f-3p, mmu-miR-696, mmu-miR-706, mmu-miR-709, mmu-miR-759, mmu-miR-7a-1-3p, mmu-miR-7a-2-3p,
mmu-miR-804, mmu-miR-876-5p
